Organism: Homo sapiens
Source: Harmonizome dataset CTD Gene-Chemical Interactions
Set type: chemical
Association: gene-chemical associations by manual literature curation
Measurement: association by literature curation

Genes (16):
- IL13 (interleukin 13)
- POR (cytochrome p450 oxidoreductase)
- NFKB1 (nuclear factor kappa B subunit 1)
- HCN2 (hyperpolarization activated cyclic nucleotide gated potassium and sodium channel 2)
- PCNA (proliferating cell nuclear antigen)
- CXCL8 (C-X-C motif chemokine ligand 8)
- IL4 (interleukin 4)
- GPT (glutamic--pyruvic transaminase)
- MYC (MYC proto-oncogene, bHLH transcription factor)
- CYP2E1 (cytochrome P450 family 2 subfamily E member 1)
- KCNH2 (potassium voltage-gated channel subfamily H member 2)
- SCN5A (sodium voltage-gated channel alpha subunit 5)
- IFNG (interferon gamma)
- RELA (RELA proto-oncogene, NF-kB subunit)
- IL5 (interleukin 5)
- TP53 (tumor protein p53)

Gene set: Chloroform
Link: http://ctdbase.org/detail.go?type=chem&acc=D002725
